Organism: Danio rerio
Source: Alliance of Genome Resources curated wild-type expression
Aspect: zebrafish anatomy

Genes expressed here (7):
- isl1a (ISL LIM homeobox 1a): (Pharyngula:Prim-5, RNA in situ) PMID:8575312; (Pharyngula:Prim-5, RNA in situ) PMID:27484901; 10 more
- lhx3 (LIM homeobox 3): (Pharyngula:Prim-5, RNA in situ) PMID:8575312; (Segmentation:14-19 somites, RNA in situ) PMID:8575312
- mnx1: (Segmentation:20-25 somites, RNA in situ) PMID:23122226; (Pharyngula:Prim-5, RNA in situ); 4 more
- mnx2a: (Segmentation:20-25 somites, RNA in situ) PMID:23122226; (Pharyngula:Prim-5, RNA in situ) PMID:23122226; 1 more
- mnx2b: (Segmentation:10-13 somites, RNA in situ) PMID:23122226; (Segmentation:14-19 somites, RNA in situ) PMID:23122226
- olig2 (oligodendrocyte lineage transcription factor 2): (Segmentation:20-25 somites, RNA in situ) PMID:19425111
- olig4 (oligodendrocyte transcription factor 4): (Segmentation:20-25 somites, RNA in situ) PMID:19425111

Structure: RoP motor neuron
A primary motoneuron that is part of the spinal cord.  The axon of the CaP motoneuron on emerging from the ventral root.  At the horizontal septum, however, the RoP axon turns laterally to extend within the horizontal septum to the lateral surface of the muscle.
Identifier: ZFA:0005180
Synonyms: rostral primary motoneuron
Parent terms: is a primary motor neuron
